Organism: Homo sapiens
Source: GenCC gene-disease validity submissions

Genes (1):
- SMARCAL1 (SNF2 related chromatin remodeling annealing helicase 1): definitive (autosomal recessive, ClinGen) PMID:11799392 PMID:18356746; strong (autosomal recessive, Labcorp Genetics (formerly Invitae)) PMID:120490 PMID:120668; supportive (autosomal recessive, Orphanet) PMID:20301550; strong (autosomal recessive, PanelApp Australia) PMID:17089404 PMID:20036229; 2 more

Disease: Schimke immuno-osseous dysplasia
Identifier: MONDO:0009458
